G91473PK
Homo sapiens, Enrichr library GlyGen Glycosylated Proteins 2022

Set type: proteins carrying a glycan
Resource: https://www.glygen.org/

Genes (49):
TPSB2, TNC, SERPINA1, CSN1S1, WFDC2, PROM1, MSLN, PODXL, TPSAB1, CD59, ACE2, CNTN4, AZGP1, LAMP2, BPNT2, GLS, HYOU1, UMOD, SMPD1, SELL, LUM, LTF, SERPING1, CP, MAST1,
KLK3, TF, GOLM1, CLU, EPG5, ITIH4, PSAP, FMOD, GYPA, BGN, ST3GAL1, DSG2, PIGR, CAT, CD27, LAMP1, PTGFRN, MDN1, AFP, ST14, PTGDS, ADNP, SMC4, CD44
